Organism: Homo sapiens
Source: ChEA3 tissue library, prostate
Content: genes co-expressed with the factor in samples of this tissue

Co-expressed genes (300):
ACSL3, MTMR9, PDS5B, LIMCH1, ENDOD1, ZC3HAV1, ELOVL7, DCAF6, SACS, ELOVL5, SLC16A6, CFAP97, SYNCRIP, ST6GALNAC1, MPC2, YTHDC2, CENPN, LARP4, MPHOSPH9, EHF, GCFC2, TBC1D30, OTULINL, AGGF1, PAXIP1,
DNM1L, FYRD1, FKBP5, MFN1, MYCBP2, CBLL1, TBL1XR1, STK39, ZNG1A, NUFIP2, AMD1, MCTP2, BUD13P1, PURB, SEC24A, GSPT1, CNKSR2, ZNF148, SHROOM3, UAP1, MBOAT2, GTPBP10, MCPH1, SPECC1L, ZNF800,
ZNF107, RP11-712B9.5, ACACA, LRRC58, GTF2H2C, SLAIN2, MTX3, LONRF1, CHORDC1, UBE3A, SSR1, VPS13A, MAK16, INTS10, ATMIN, SMCHD1, ABHD2, PYGO1, ZNF714, PPP3CA, TJP1, ASCC3, ZNF138, ARID2, CEP70,
SETD7, PLPP6, RLIM, AKAP8P1, MICAL1, EXOSC3, DDX21, BRCA2, BDP1, IQGAP2, SLC43A1, SEC23IP, DDX3X, CTD-2165H16.3, LEO1, ATR, MKLN1, ZNF518B, RHOU, DCP2, AHCTF1, IDE, ZNG1E, SMS, HOMER1,
AADAT, TTC21B, XPO4, NUP58, PRP4K, HOOK1, HAUS6, THAP5, ZNF678, SORD, HERC3, WWP1, RP11-397G5.2, CPSF2, RP13-210D15.8, KLHL23, SMC5, SUV39H2, ZNF480, RANBP2, MAPK6, GFM1, RC3H2, CCDC112, ANK3,
ORC5, RABEP1, NUP98, ZDHHC20, USP37, RAPGEF6, PAK1IP1, PIK3C2A, UTP15, APPBP2, DBF4, ARHGAP6, DGKE, AFF4, NUP50, MAK, DTWD2, QSER1, BHLHA15, ODC1, UBE2G1, TMEM33, FAIM, ICE2, SORD2P,
FERP1, XRN1, ERI2, PDHX, UBXN2B, SELENOI, AQR, ZNF239, ELL2, ZFYVE16, PANK3, G3BP2, HBS1L, CUL5, PRKAA1, CEP57L1, CDC37L1, FAM185A, RP11-467L19.11, HEATR1, ARHGEF26, GMPS, NOLC1, MRPL3, DNAJB14,
ZNF146, EPB41L4B, ARL5A, ZNF510, STYX, PUS3, CTA-246H3.11, MED1, XPA, ZDHHC23, CLGN, CPAP, DHX36, SAR1B, ATP11B, OTULIN, STEAP2, SLC35B4, OPA1, FAM8A1, ZBTB33, AC004381.6, TMED8, ACAP2, C6orf120,
SYNJ1, CARMIL1, SMAD5, RASSF3, CYB5D1, GTF2A1, WDR43, SP4, FSBP, ZNF300, ZSCAN23, EAF2, PGGT1B, CCP110, CMC2, TBK1, SSX2IP, IFT74, GRHL2, ZDHHC21, MAP7, R3HDM1, MIA3, BCCIP, RNF6,
SLC4A7, FBXO38, GNB4, CRNKL1, ZNF41, TUBA3E, AK4, NAT1, FKTN, SERBP1, NUDT16L2P, BPNT2, AKAP11, SLC25A40, LIN54, SLC39A8, CHIC1, MOB4, DICER1, SLC9A2, HSPH1, GSR, ZNF121, SNX25, ZNF260,
RIF1, OR5B2, UGGT1, TASOR2, IREB2, EIF4G1, KIAA1586, PRR14L, NSUN3, SLC41A1, ANKEF1, TYW1, GTF2H2, MBLAC2, NVL, MLH3, SUZ12, TMED7, TAOK3, HLTF, NAA25, CRYZP1, SLC10A7, LAMC1, PRKAR2A,
GABRB3, CEP63, PIK3R4, CNOT7, TC2N, PSD3, NSD1, APC, NLN, MATR3, RP11-566K19.8, TXLNG, CCNH, MRPS30, FGD4, WDR3, ZNF385B, FOXRED2, ZNF92, TLK1, ZNF595, RBM12, EFNA5, PPAT, BCAP29

Transcription factor: ZBTB24 (zinc finger and BTB domain containing 24)
